Organism: Mus musculus
Source: Mouse Genome Informatics, Mammalian Phenotype annotations of single-gene genotypes

Genes whose perturbation gives this phenotype (4):
- Cd74: Cd74<tm1Liz>/Cd74<tm1Liz> PMID:8098731; Cd74<tm2Liz>/Cd74<tm1Liz> PMID:7553002; Cd74<tm1Liz>/Cd74<tm1Liz> PMID:7553002; 3 more
- Unc93b1 (unc-93 homolog B1, TLR signaling regulator): Unc93b1<3d>/Unc93b1<3d> PMID:16415873
- H2-Oa (histocompatibility 2, O region alpha locus): H2-Oa<tm1Lkar>/H2-Oa<tm1Lkar> PMID:9492004; H2-Oa<tm1Dma>/H2-Oa<tm1Dma> PMID:11069069
- H2-DMa (histocompatibility 2, class II, locus DMa): H2-DMa<tm1Luc>/H2-DMa<tm1Luc> PMID:8598041; H2-DMa<tm1Liz>/H2-DMa<tm1Liz> PMID:11290790; H2-DMa<tm2Liz>/H2-DMa<tm2Liz> PMID:12646641

Further genes annotated to more specific terms (19):
- Prkdc (protein kinase, DNA activated, catalytic polypeptide)
- Nup98 (nucleoporin 98)
- Rfx5 (regulatory factor X, 5 (influences HLA class II expression))
- H2-Aa
- H2-Ob (histocompatibility 2, O region beta locus)
- Csf2 (colony stimulating factor 2 (granulocyte-macrophage))
- Ifng (interferon gamma)
- Stat1 (signal transducer and activator of transcription 1)
- H2-Ab1
- Tlr4 (toll-like receptor 4)
- Ciita (class II transactivator)
- Il2 (interleukin 2)
- Il10 (interleukin 10)
- Tirap (toll-interleukin 1 receptor (TIR) domain-containing adaptor protein)
- Marchf1 (membrane associated ring-CH-type finger 1)
- Lyn (Lyn proto-oncogene, Src family tyrosine kinase)
- Stat6 (signal transducer and activator of transcription 6)
- Rag1 (recombination activating 1)
- Stat2 (signal transducer and activator of transcription 2)

Phenotype: abnormal antigen presentation via MHC class II
anomaly in the process by which peptide, bound to major histocompatibility complex class II, is presented to lymphocytes at the surface of antigen presenting cells
Identifier: MP:0005041
Parent terms: is a abnormal antigen presentation
Child terms with annotated genes: abnormal level of surface class II molecules (20); defective assembly of class II molecules (3)
